Lobodon carcinophaga: curated Gene Ontology annotations
Source: UniProt-GOA
Evidence codes: ISS sequence or structural similarity

NADH dehydrogenase (ubiquinone) activity (molecular function, GO:0008137)
- MT-ND4L (NADH-ubiquinone oxidoreductase chain 4L): enables, ISS

mitochondrial inner membrane (cellular component, GO:0005743)
- MT-CYB (Cytochrome b): located in, ISS
- MT-ND4L: located in, ISS

respiratory chain complex I (cellular component, GO:0045271)
- MT-ND4L: part of, ISS
